Ddit3 (DNA-damage inducible transcript 3)
Mus musculus, TFLink, small- and large-scale evidence

Targets (344):
Taf15, Btg1, Nanos3, Dusp6, Slc25a29, Aars1, Cebpg, Prss12, Gzf1, Ralgapb, Dnaaf10, Aldh18a1, Igsf5, Wdr25, Arl14ep, Sertad2, Ddr2, Gm10717, Tmem231, Plekhb1, Clcn3, Ubald2, Gm42791, Itgb5, Hmx3,
Mars1, Umad1, Gpatch3, Bcl9, Mdfic, Zcchc2, Cilk1, Gm49948, Ppp4r1, Tmem248, Eif2s2, Actr3, Otud7b, Gdf9, Ciart, Spag5, Usp6nl, Atg10, Gm42674, Mapk8ip2, Brinp1, Lars1, Acad8, Vldlr, Zfp598,
Furin, Peds1, Rasal2, Ptpn21, Gpx4, Sf1, Pxk, Chac1, Tnfaip2, Ulk2, Wars1, Gm11168, Tada2a, Phyhd1, Oacyl, Ube2r2, Gm10720, Cr1l, Mrps21, Mad1l1, Acbd3, Smurf1, Ddit3, Gpat3, Ep400,
Iars1, Rnf11, Eya3, Zfp945, Lyrm1, Zbtb38, Trib3, Lkaaear1, Zyx, Zfp365, Snx33, Usp43, Cav1, Nfe2l1, Snai2, Dock3, Pnkp, Gtpbp4, Plekha1, Sh2d6, Slc19a2, Got1, Ccp110, Tgif1, Amacr,
Nrip2, Zbtb18, Acd, Psen2, Map7d1, Naaa, Cd276, Tpx2, Fem1c, Slco1a5, Commd1, Hspa9, Ankrd1, Lcn2, Rbm39, Prkd2, Acaa1a, Pnrc2, Gm10719, Ppp2r5a, Gtpbp2, Ing4, Btf3l4, Tmtc2, 6030452D12Rik,
Foxp1, Map3k20, Rad21, Pard6a, Pxdn, Slc20a1, Eps8, Rcc2, Mycl, Rgs12, Toporsl, Mmp19, Bpifc, Ank1, Slc4a11, Idh3b, Pex11g, Lmbrd1, Gm10718, Pnpt1, Gm10715, Fcgr2b, Gm11042, Tyw1, Necap2,
Slc4a1ap, Zfp708, Surf6, Apmap, A630023A22Rik, Zfp729a, Zfp938, Atp5mc3, Arid5a, Pibf1, Itih2, Nol12, Zc3h18, Mt2, Plekha4, Gckr, B9d2, Ugt1a6a, Rpl13a, Kdm6b, Map1b, Pno1, Eif4g2, Gm12258, Hal,
H3c2, Pgk1, Ciao2a, Cmss1, Ppp1r15b, Zfp128, Gm21738, Cd74, Ubr4, Loxl1, Fundc1, Ubp1, Tenm4, Slc25a39, Slc16a14, Smim10l1, Nucleolin, Aff1, Islr2, Trp53inp2, Erlin1, Mtnd5, Trim24, Dnaja3, Wdfy1,
Ywhaz, Pwwp2a, Pard3, Akt1s1, Denr, Stk40, Dst, Sbds, Abraxas2, Ngef, Hsp90aa1, Gm5464, Zfp35, Angpt1, Lrrc14, Plscr2, Camkv, Igfbp4, Prdm15, Casp4, Dcun1d3, Tmem135, Cdk5rap2, Arhgef2, Cog5,
Fars2, Nars1, Il23a, Fibin, 6430548M08Rik, Kmo, Bend6, Tns1, Znhit3, Akr1b1, Tnfsf8, Slc41a3, Nos3, Tnpo3, Soat2, Kcnk2, Ywhag, Txndc12, Gm28557, Ndfip2, Zbed3, Snd1, Gm10722, Ubr2, Ttc27,
Trim66, Mideas, Acot2, Tbc1d17, Parl, Tyw3, Ndufaf1, Cers2, Scarb1, Gpr85, Uxt, Cryz, Cald1, Fibcd1, Tcte2, Snx1, Kctd15, Taf5, Pck2, Pacsin2, Ccdc7b, Gsk3a, H1f10, Zfp184, Trim46,
Atf6, Arhgef40, Nupr1, Lime1, Arl6ip5, Nrip1, Zfhx4, Ascc3, Kctd10, Manea, Ppp1r15a, Elmo1, Lrrk1, Coasy, Zfp623, Snf8, Prkg2, Tbce, Sspo, Kyat1, Med24, Cdk12, Atf3, Thsd7a, Spata1,
Amz1, Myo10, Plekhm1, Ahcyl1, Rpl7, Sh3tc2, Csde1, Cox18, Rpl35, Zgpat, Sdcbp, H4c1, Cdc42bpa, Kifc5b, Slc7a11, Mrpl44, Ndrg1, Incenp, Ss18l2, Kazald1, Ptbp1, Bbof1, Ostn, Marchf6, Mrpl24,
Mdm4, Rpa3, Aldh1l2, Rab39b, Supt7l, Cflar, Pycr1, Trappc10, U90926, Bbc3, Edem3, Abraxas1, Hdac8, Pigk, Slc37a3, Uqcrq, Morc3, Grhl1, Cnpy2
